Transcription factor: NR5A2 (nuclear receptor subfamily 5 group A member 2)
Species: Homo sapiens
Database: ChEA3 tissue library, hematopoietic
Content: genes co-expressed with the factor in samples of this tissue

Co-expressed genes (300):
ZNF875 RBM17P3 NODAL PARP6 RBM17P2 REEP1 ETF1P1 CDK10 RPL21P5 RP11-477G18.2 TAS2R10 ABCA6 TSPAN11 C12orf42 CYP51A1P3 BTNL3 TEX14 RPL7P46 LONRF3 LYVE1 RP11-640N20.8 ADGRL4 ADGRF5 GIMAP6 RP11-392C20.1
LIMCH1 DUSP15 FZD4 PSMG4 IRAK4 NHSL3 IQCB2P WSB1 PRICKLE2 AGFG2 NUP160 CEACAM1 SEMA3A MTND1P32 GPR107 RP11-101E5.7 KALRN AFAP1L2 RHOU SLC18B1 ACACB SHC2 C7 LMBRD2 RP11-24B13.2
TACR1 NRP2 ATAD2B ANKRD20A5P GRAPL DLC1 EPSTI1 GALNT15 LTB4R ADGRF5P2 NR2F1 NAPB ROBO4 GTF2IP1 C2CD2 FHIP1B SMTN PDE10A BAG5 CPE CDKL1 PSPC1P1 CYYR1 PZP2P GLP1R
TNFRSF9 CNTNAP3B PHF11 PRR4 INPP5E PCDHAC2 SYBU AC094019.4 SORBS1 SPATA6 ANO5 MMP16 FMNL2 SNTB2 FYRD1 CFAP221 RPL7P18 KCNC4 GRIK2 TTC1 MINDY4 USP13 GPR157 VSNL1 CCDC148
RASSF6 PLSCR4 MTND4P14 NBPF3 KIAA1217 DACT3 BTBD19 CLEC1A RP11-709A23.2 NPR1 SPHK2 ANGPTL2 ZNF521 MOGAT3 GTF2IRD2B MARK3 IGHVII-30-43 GFRAL TATDN3 NMRK1 ESYT3 CCDC125 TMPRSS13 AP1B1P1 TTC22
CFI RP11-216M21.8 CRX UBR2 TCF23 PCDHGB8P SUN1 ANKRD39 SLC9A4 RP11-339B9.1 RP11-10O17.1 BP-2189O9.2 ZNF716 TMEM38A SOX7 SCN3B EMP2 SH2D3A CDKL5 KCNA7 RP11-755J8.1 PIEZO2 KIAA1755 PTPN3 ZNF793
SCRG1 DMBX1 FBLIM1 ADAM29 CORIN NOTCH4 SLC24A2 GFOD2 TMEM145 TTC39A SHROOM1 MAGI1 PTGER2 ABCA2 GRK7 USHBP1 CATSPERG ZNF641 KIRREL3 ZBTB8A RSPH10B ENY2 MMRN2 WDPCP C12orf71
RSPH10B2 HES2 TMEM212 KIAA1671 ITGA1 SLC6A11 MYH10 CA5A DAPK2 PDE5A GALNTL5 PCDHGA9 PLPP2 SSTR2 PDE6A ZNF365 KIR3DX1 SKA1 ZNF782 TFPI NME7 RP11-153I24.5 FBXO48 PMP2 ADAMTS4
PDE4C ADGRF1 FGF13 TSLIG3C DRAXIN CKMT2 ODF2L CCDC198 APBA3 ARHGDIG CYP3A5 PNKP TM4SF18 P2RX5-TAX1BP3 MAP3K13 CACNA1A ZBTB8B RP1-142O9.2 ZNF674 EXOSC3 TNFRSF19 FAM221A ECHDC2 LINC02898 SYNPO2L
TLCD2 SYT5 TMCO6 WNT9B STARD10 HRG TMTC3 IFT22 NDE1P2 LETM2 TMEM213 HTRA4 RIMS2 MIPOL1 RP11-286N22.8 ETFBKMT SYTL2 GTF2IRD2 AACS RP11-1348G14.1 KCNE4 KIF6 SASH1 ZC3H11D SNX31
ADAMTS16 DENND2C NCMAP SPACA9 EFCAB3 VCAM1 C2orf92 AMN1 RP11-307A17.2 TFAP4 SLC14A2 ZNF554 NECTIN4-AS1 QTRT1 BMS1P2 TPST1 STAP2 ZNF382 HERC2P8 ACBD7 GLB1L3 HERC2P5 NLRP11 TRMT61B WFDC1
GSDMB C6orf132 RPL7L1P1 RP13-580B18.1 SOX13 HSD17B2 GPR35 RPH3AL TTC7B GALNT9 FBXL18 ZDHHC24 NR1I3 ZNF157 IL12RB1 ADAMTSL3 RP11-266I3.1 SLC35E3 HAMP AP006285.1 AP006285.2 KASH5 IRAK1BP1 C8orf34 SLC1A6
